# miR-342-3p

Organism: Mus musculus
Source: TargetScan Mouse
Method: predicted from conserved seed matches in 3' UTRs; 8mer sites are usually the strongest, then 7mer-m8 and 7mer-A1

Predicted targets whose best site is 7mer-1a (65):
- Adgrg2 (adhesion G protein-coupled receptor G2)
- Aff1 (AF4/FMR2 family, member 1)
- Agfg1 (ArfGAP with FG repeats 1)
- Ank2 (ankyrin 2, brain)
- Ankrd17 (ankyrin repeat domain 17)
- Atxn1l (ataxin 1-like)
- B3galt1 (UDP-Gal:betaGlcNAc beta 1,3-galactosyltransferase, polypeptide 1)
- Bend4 (BEN domain containing 4)
- Bmp2k (BMP2 inducible kinase)
- Bsn (bassoon)
- Cdyl2 (chromodomain protein, Y chromosome-like 2)
- Cebpg (CCAAT/enhancer binding protein gamma)
- Clec1b (C-type lectin domain family 1, member b)
- Col25a1 (collagen, type XXV, alpha 1)
- Csgalnact2 (chondroitin sulfate N-acetylgalactosaminyltransferase 2)
- Csk (c-src tyrosine kinase)
- Dcx (doublecortin)
- Dgcr2 (DiGeorge syndrome critical region gene 2)
- Dmbx1 (diencephalon/mesencephalon homeobox 1)
- Dnajc6 (DnaJ heat shock protein family (Hsp40) member C6)
- Dyrk2 (dual-specificity tyrosine phosphorylation regulated kinase 2)
- Edc3 (enhancer of mRNA decapping 3)
- Eea1 (early endosome antigen 1)
- Etaa1 (Ewing tumor-associated antigen 1)
- Fam222a (family with sequence similarity 222, member A)
- Fbxl3 (F-box and leucine-rich repeat protein 3)
- Ggnbp2 (gametogenetin binding protein 2)
- Gja1 (gap junction protein, alpha 1)
- Gmeb1 (glucocorticoid modulatory element binding protein 1)
- Grin2d (glutamate receptor, ionotropic, NMDA2D (epsilon 4))
- Hip1 (huntingtin interacting protein 1)
- Hycc2 (hyccin PI4KA lipid kinase complex subunit 2)
- Itgb8 (integrin beta 8)
- Kctd16 (potassium channel tetramerisation domain containing 16)
- Kmt5b (lysine methyltransferase 5B)
- Ldah (lipid droplet associated hydrolase)
- Lrrc4c (leucine rich repeat containing 4C)
- Mctp2 (multiple C2 domains, transmembrane 2)
- Mepce (methylphosphate capping enzyme)
- Mga (MAX gene associated)
- Morc2a (microrchidia 2A)
- Naa15 (N(alpha)-acetyltransferase 15, NatA auxiliary subunit)
- Nhlh2 (nescient helix loop helix 2)
- Npepps (aminopeptidase puromycin sensitive)
- Olfml2a (olfactomedin-like 2A)
- Oser1 (oxidative stress responsive serine rich 1)
- Pcgf3 (polycomb group ring finger 3)
- Pde3b (phosphodiesterase 3B, cGMP-inhibited)
- Pou3f1 (POU domain, class 3, transcription factor 1)
- Ptpn14 (protein tyrosine phosphatase, non-receptor type 14)
- Rbm25 (RNA binding motif protein 25)
- Rgp1 (RAB6A GEF compex partner 1)
- Rgs8 (regulator of G-protein signaling 8)
- Rprd1a (regulation of nuclear pre-mRNA domain containing 1A)
- Rtkn2 (rhotekin 2)
- Setd7 (SET domain containing (lysine methyltransferase) 7)
- Sh3rf1 (SH3 domain containing ring finger 1)
- Slc5a3 (solute carrier family 5 (inositol transporters), member 3)
- Sorl1 (sortilin-related receptor, LDLR class A repeats-containing)
- Srsf3 (serine and arginine-rich splicing factor 3)
- Sv2a (synaptic vesicle glycoprotein 2a)
- Ttll6 (tubulin tyrosine ligase-like family, member 6)
- Ugt8a (UDP galactosyltransferase 8A)
- Vkorc1l1 (vitamin K epoxide reductase complex, subunit 1-like 1)
- Zzz3 (zinc finger, ZZ domain containing 3)

Predicted targets whose best site is 7mer-m8 (81):
- Arap1 (ArfGAP with RhoGAP domain, ankyrin repeat and PH domain 1)
- Glmp (glycosylated lysosomal membrane protein)
- Inhba (inhibin beta-A)
- Zdhhc9 (zinc finger, DHHC domain containing 9)
- Dolpp1 (dolichyl pyrophosphate phosphatase 1)
- Mark3 (MAP/microtubule affinity regulating kinase 3)
- Zic4 (zinc finger protein of the cerebellum 4)
- Plppr4 (phospholipid phosphatase related 4)
- Alk (anaplastic lymphoma kinase)
- Tbr1 (T-box brain transcription factor 1)
- Bmpr2 (bone morphogenetic protein receptor type 2)
- Pcif1 (phosphorylated CTD interacting factor 1)
- Pax7 (paired box 7)
- Rgma (repulsive guidance molecule family member A)
- Ctbp2 (C-terminal binding protein 2)
- Ncoa2 (nuclear receptor coactivator 2)
- Dmrta2 (doublesex and mab-3 related transcription factor like family A2)
- Celf1 (CUGBP, Elav-like family member 1)
- Cpsf7 (cleavage and polyadenylation specific factor 7)
- Msi1 (musashi RNA-binding protein 1)
- Smtnl2 (smoothelin-like 2)
- Fzd5 (frizzled class receptor 5)
- Nme1-nme2 (Nme1-Nme2 readthrough)
- Fhl3 (four and a half LIM domains 3)
- Kpnb1 (karyopherin subunit beta 1)
- Rsbn1 (rosbin, round spermatid basic protein 1)
- Rdh14 (retinol dehydrogenase 14 (all-trans and 9-cis))
- Meis1 (Meis homeobox 1)
- Wbp1l (WW domain binding protein 1 like)
- Aamp (angio-associated migratory protein)
- Atp1a4 (ATPase, Na+/K+ transporting, alpha 4 polypeptide)
- Faf1 (Fas-associated factor 1)
- Il1rap (interleukin 1 receptor accessory protein)
- Nucks1 (nuclear casein kinase and cyclin-dependent kinase substrate 1)
- Fam53c (family with sequence similarity 53, member C)
- Rasa1 (RAS p21 protein activator 1)
- Septin8 (septin 8)
- Cst6 (cystatin E/M)
- Msantd3 (Myb/SANT-like DNA-binding domain containing 3)
- Hcfc1r1 (host cell factor C1 regulator 1 (XPO1-dependent))
- Sncb (synuclein, beta)
- Mink1 (misshapen-like kinase 1 (zebrafish))
- Ddx3x (DEAD box helicase 3, X-linked)
- Bcl2l1 (BCL2-like 1)
- Map3k20 (mitogen-activated protein kinase kinase kinase 20)
- Arhgef10l (Rho guanine nucleotide exchange factor 10-like)
- Dnajb9 (DnaJ heat shock protein family (Hsp40) member B9)
- Upf1 (UPF1 RNA helicase and ATPase)
- Fosl2 (fos-like antigen 2)
- Pias1 (protein inhibitor of activated STAT 1)
- Ccdc184 (coiled-coil domain containing 184)
- Kmt2a (lysine (K)-specific methyltransferase 2A)
- Polr3d (polymerase (RNA) III (DNA directed) polypeptide D)
- Arfgap2 (ARF GTPase activating protein 2)
- Tasor (transcription activation suppressor)
- Zbtb42 (zinc finger and BTB domain containing 42)
- Retsat (retinol saturase (all trans retinol 13,14 reductase))
- Ankrd52 (ankyrin repeat domain 52)
- Gm28635
- Nme2 (NME/NM23 nucleoside diphosphate kinase 2)
- Tfdp2 (transcription factor Dp 2)
- Khdrbs3 (KH domain containing, RNA binding, signal transduction associated 3)
- Ctnnd1 (catenin delta 1)
- Csnk1d (casein kinase 1, delta)
- Magix (MAGI family member, X-linked)
- Septin11 (septin 11)
- Aar2 (AAR2 splicing factor homolog)
- Jcad (junctional cadherin 5 associated)
- Nkx2-2 (NK2 homeobox 2)
- Akirin1 (akirin 1)
- Arid1b (AT-rich interaction domain 1B)
- Rassf1 (Ras association (RalGDS/AF-6) domain family member 1)
- Tspan3 (tetraspanin 3)
- Drc5 (dynein regulatory complex subunit 5)
- Ddx50 (DExD box helicase 50)
- Zfp462 (zinc finger protein 462)
- Chrm3 (cholinergic receptor, muscarinic 3, cardiac)
- Btbd7 (BTB domain containing 7)
- Cbx5 (chromobox 5)
- Nbea (neurobeachin)
- Tcf12 (transcription factor 12)

Predicted targets whose best site is 8mer (118):
- Agpat4 (1-acylglycerol-3-phosphate O-acyltransferase 4)
- Ankrd49 (ankyrin repeat domain 49)
- Ano5 (anoctamin 5)
- Appbp2 (amyloid beta precursor protein binding protein 2)
- Arhgef4 (Rho guanine nucleotide exchange factor 4)
- Atosb (atos homolog B)
- Atxn2l (ataxin 2-like)
- Bmp6 (bone morphogenetic protein 6)
- Btn2a2 (butyrophilin, subfamily 2, member A2)
- Cacna1c (calcium channel, voltage-dependent, L type, alpha 1C subunit)
- Casp2 (caspase 2)
- Cblif (cobalamin binding intrinsic factor)
- Cfap65 (cilia and flagella associated protein 65)
- Chst15 (carbohydrate sulfotransferase 15)
- Cisd2 (CDGSH iron sulfur domain 2)
- Cnnm1 (cyclin M1)
- Ddi2 (DNA-damage inducible protein 2)
- Diras1 (DIRAS family, GTP-binding RAS-like 1)
- Dkk1 (dickkopf WNT signaling pathway inhibitor 1)
- Dnm1 (dynamin 1)
- Dyrk1b (dual-specificity tyrosine phosphorylation regulated kinase 1b)
- Eda (ectodysplasin-A)
- Efnb1 (ephrin B1)
- Egr3 (early growth response 3)
- Eif2s1 (eukaryotic translation initiation factor 2, subunit 1 alpha)
- Ep300 (E1A binding protein p300)
- Etl4 (enhancer trap locus 4)
- Ext1 (exostosin glycosyltransferase 1)
- Far1 (fatty acyl CoA reductase 1)
- Fign (fidgetin)
- Flnc (filamin C, gamma)
- Frmd3 (FERM domain containing 3)
- Fut8 (fucosyltransferase 8)
- Gid8 (GID complex subunit 8)
- Gm12689 (predicted gene 12689)
- Gm5814 (predicted pseudogene 5814)
- Gpr153 (G protein-coupled receptor 153)
- Grid1 (glutamate receptor, ionotropic, delta 1)
- Grk5 (G protein-coupled receptor kinase 5)
- Gxylt1 (glucoside xylosyltransferase 1)
- Homer2 (homer scaffolding protein 2)
- Id4 (inhibitor of DNA binding 4)
- Il20rb (interleukin 20 receptor beta)
- Ing2 (inhibitor of growth family, member 2)
- Ino80d (INO80 complex subunit D)
- Itga6 (integrin alpha 6)
- Kcna4 (potassium voltage-gated channel, shaker-related subfamily, member 4)
- Kctd12 (potassium channel tetramerisation domain containing 12)
- Kdm6b (KDM1 lysine (K)-specific demethylase 6B)
- Kdsr (3-ketodihydrosphingosine reductase)
- Kirrel3 (kirre like nephrin family adhesion molecule 3)
- Klf16 (Kruppel-like transcription factor 16)
- Limd1 (LIM domains containing 1)
- Lrp8 (low density lipoprotein receptor-related protein 8, apolipoprotein e receptor)
- Macc1 (metastasis associated in colon cancer 1)
- Map2k3 (mitogen-activated protein kinase kinase 3)
- Mbnl3 (muscleblind like splicing factor 3)
- Med13 (mediator complex subunit 13)
- Mex3a (mex3 RNA binding family member A)
- Mmab (methylmalonic aciduria (cobalamin deficiency) cblB type homolog (human))
- Mrfap1 (Morf4 family associated protein 1)
- Mydgf (myeloid derived growth factor)
- Myl4 (myosin, light polypeptide 4)
- Nhsl2 (NHS like 2)
- Nlrc3 (NLR family, CARD domain containing 3)
- Nsd1 (nuclear receptor-binding SET-domain protein 1)
- Oasl1 (2'-5' oligoadenylate synthetase-like 1)
- Pak1 (p21 (RAC1) activated kinase 1)
- Pcdh17 (protocadherin 17)
- Pde3a (phosphodiesterase 3A, cGMP inhibited)
- Pdgfra (platelet derived growth factor receptor, alpha polypeptide)
- Pdrg1 (p53 and DNA damage regulated 1)
- Plcl1 (phospholipase C-like 1)
- Ppif (peptidylprolyl isomerase F (cyclophilin F))
- Ppp1r3f (protein phosphatase 1, regulatory subunit 3F)
- Prkaa2 (protein kinase, AMP-activated, alpha 2 catalytic subunit)
- Psme3ip1 (proteasome activator subunit 3 interacting protein 1)
- Ptpa (protein phosphatase 2 protein activator)
- Rabep1 (rabaptin, RAB GTPase binding effector protein 1)
- Rbm33 (RNA binding motif protein 33)
- Rcan3 (regulator of calcineurin 3)
- Rfx3 (regulatory factor X, 3 (influences HLA class II expression))
- Rictor (RPTOR independent companion of MTOR, complex 2)
- Rnf144b (ring finger protein 144B)
- Rnf217 (ring finger protein 217)
- Rps6kc1 (ribosomal protein S6 kinase C1)
- Rsc1a1
- Rsrc1 (arginine/serine-rich coiled-coil 1)
- Sdc1 (syndecan 1)
- Sfn (stratifin)
- Sgms2 (sphingomyelin synthase 2)
- Sh2b1 (SH2B adaptor protein 1)
- Sh3pxd2a (SH3 and PX domains 2A)
- Slc1a1 (solute carrier family 1 (neuronal/epithelial high affinity glutamate transporter, system Xag), member 1)
- Snx4 (sorting nexin 4)
- Sorbs1 (sorbin and SH3 domain containing 1)
- Sox30 (SRY (sex determining region Y)-box 30)
- Sox6 (SRY (sex determining region Y)-box 6)
- Sox7 (SRY (sex determining region Y)-box 7)
- Spast (spastin)
- Spock2 (sparc/osteonectin, cwcv and kazal-like domains proteoglycan 2)
- Src (src proto-oncogene, non-receptor tyrosine kinase)
- Stk17b (serine/threonine kinase 17b (apoptosis-inducing))
- Stn1 (STN1, CST complex subunit)
- Tanc2 (tetratricopeptide repeat, ankyrin repeat and coiled-coil containing 2)
- Tia1 (cytotoxic granule-associated RNA binding protein 1)
- Tifab (TRAF-interacting protein with forkhead-associated domain, family member B)
- Tmem65 (transmembrane protein 65)
- Traf1 (TNF receptor-associated factor 1)
- Txk (TXK tyrosine kinase)
- Ube2d2a (ubiquitin-conjugating enzyme E2D 2A)
- Ubn1 (ubinuclein 1)
- Usp13 (ubiquitin specific peptidase 13 (isopeptidase T-3))
- Vsig8 (V-set and immunoglobulin domain containing 8)
- Wwp2 (WW domain containing E3 ubiquitin protein ligase 2)
- Zbtb21 (zinc finger and BTB domain containing 21)
- Zbtb7a (zinc finger and BTB domain containing 7a)
- Znrf3 (zinc and ring finger 3)
